ZNF24 (Homo sapiens): relations recorded in curated interaction databases

ZNF24 interacts with ADGRB3 (IntAct) [PMID 20195357]; ADGRL3 (IntAct) [PMID 20195357]; APEX1 (BioGRID) [PMID 34079125]; APLP1 (IntAct/BioGRID/HPRD) [PMID 16169070]; APOE (IntAct) [PMID 32814053]; APP (IntAct) [PMID 32814053]; AURKA (BioGRID) [PMID 32989298]; BCAR1 (BioGRID) [PMID 33001583]; BRPF3 (BioGRID) [PMID 31753913]; CBX3 (BioGRID) [PMID 34079125]; CCDC137 (BioGRID) [PMID 33961781]; CCDC8 (BioGRID) [PMID 24711643]; CCL24 (IntAct) [PMID 33179750]; CD6 (BioGRID) [PMID 33961781]; CEP126 (IntAct/BioGRID/HPRD) [PMID 16169070]; CFTR (IntAct) [PMID 36012204]; CIC (BioGRID) [PMID 29844126]; CKM (IntAct/BioGRID) [PMID 28514442, 33961781]; CLU (IntAct) [PMID 20195357]; COIL (BioGRID) [PMID 34079125]; COPS6 (IntAct/BioGRID/HPRD) [PMID 16169070]; CRMP1 (IntAct/BioGRID/HPRD) [PMID 16169070]; CUL3 (BioGRID) [PMID 35563538]; DCAF15 (BioGRID) [PMID 31452512]; DDA1 (BioGRID) [PMID 37689310].
ZNF24 interacts with DDX6 (IntAct/BioGRID) [PMID 25416956]; DNER (IntAct) [PMID 20195357]; DOCK3 (IntAct/BioGRID) [PMID 32203420]; DZIP3 (IntAct/BioGRID) [PMID 25416956, 29892012, 31515488]; EEF1A1 (IntAct/BioGRID/HPRD) [PMID 16169070]; EEF1G (IntAct/BioGRID/HPRD) [PMID 16169070]; EGLN3 (BioGRID) [PMID 26972000]; EP300 (BioGRID) [PMID 33742100]; ERCC8 (BioGRID) [PMID 22902626]; ERG28 (IntAct/BioGRID/HPRD) [PMID 16169070]; ESR1 (IntAct/BioGRID) [PMID 31527615]; ESR2 (BioGRID) [PMID 29509190]; FAM161A (IntAct/BioGRID) [PMID 32296183]; FANCA (BioGRID) [PMID 14499622]; FEV (IntAct/BioGRID) [PMID 35140242]; FHL5 (BioGRID) [PMID 26186194]; GRHL1 (IntAct) [PMID 35013237]; H2AZ1 (BioGRID) [PMID 22678762]; H2BC10 (BioGRID) [PMID 34079125]; H2BC4 (BioGRID) [PMID 34079125]; H2BC6 (BioGRID) [PMID 34079125]; H2BC7 (BioGRID) [PMID 34079125]; H2BC8 (BioGRID) [PMID 34079125]; H3-3A (BioGRID) [PMID 36089195]; H3-3B (BioGRID) [PMID 36089195].
ZNF24 interacts with H3C1 (BioGRID) [PMID 36089195]; H3C10 (BioGRID) [PMID 36089195]; H3C11 (BioGRID) [PMID 36089195]; H3C12 (BioGRID) [PMID 36089195]; H3C2 (BioGRID) [PMID 36089195]; H3C3 (BioGRID) [PMID 36089195]; H3C4 (BioGRID) [PMID 36089195]; H3C6 (BioGRID) [PMID 36089195]; H3C7 (BioGRID) [PMID 36089195]; H3C8 (BioGRID) [PMID 36089195]; HAP1 (IntAct/BioGRID/HPRD) [PMID 16169070]; HMGA2 (BioGRID) [PMID 36835656]; HMGB1 (IntAct/BioGRID) [PMID 20195357]; IRF7 (BioGRID) [PMID 35792897]; JMJD6 (IntAct/BioGRID) [PMID 28514442, 33961781]; KAT5 (IntAct/BioGRID/HPRD) [PMID 16169070]; KBTBD7 (BioGRID) [PMID 20562859]; KDF1 (BioGRID) [PMID 32239614]; KIF21A (IntAct) [PMID 20195357]; LMO1 (IntAct/BioGRID) [PMID 32296183]; LMO2 (IntAct/BioGRID) [PMID 25416956, 31515488, 32296183]; LNX1 (BioGRID) [PMID 29121065]; LRIF1 (BioGRID/HPRD) [PMID 16169070]; MAD2L2 (BioGRID) [PMID 30154076]; MAP1LC3C (IntAct/BioGRID) [PMID 32296183].
ZNF24 interacts with MAPK6 (BioGRID) [PMID 26972000]; MID2 (IntAct/BioGRID) [PMID 21516116, 25416956, 31515488]; MPRIP (BioGRID) [PMID 33961781]; MSTN (BioGRID) [PMID 33961781]; MYO6 (IntAct/BioGRID) [PMID 29467281]; MZF1 (BioGRID) [PMID 18472161, 33961781]; NEK6 (IntAct/BioGRID) [PMID 32296183]; NFATC2 (BioGRID) [PMID 27637333]; NOL4 (BioGRID) [PMID 33961781]; NTPCR (IntAct) [PMID 20195357]; OR8B2 (BioGRID) [PMID 22939629]; P4HB (BioGRID) [PMID 35831314]; PARP1 (BioGRID) [PMID 34079125, 35013556]; PAX7 (IntAct/BioGRID) [PMID 35140242]; PCM1 (BioGRID) [PMID 33961781]; PGBD1 (IntAct/BioGRID) [PMID 25416956, 25910212, 28514442, 31515488, 33961781]; PICK1 (IntAct/BioGRID) [PMID 26186194, 28514442, 33961781]; PLEKHA4 (BioGRID) [PMID 31091453]; POLR1G (BioGRID) [PMID 34079125]; PPP1CC (IntAct/BioGRID) [PMID 21382349]; PPP1R10 (BioGRID) [PMID 33961781]; PPP1R16B (IntAct/BioGRID) [PMID 28514442, 33961781]; PRKCQ (IntAct/BioGRID) [PMID 28514442, 33961781]; PRPF31 (IntAct/BioGRID) [PMID 25910212]; PRRC2A (BioGRID) [PMID 33961781].
ZNF24 interacts with PRRC2C (BioGRID) [PMID 33961781]; PSMA2 (BioGRID) [PMID 22939629]; PSMC4 (BioGRID) [PMID 35831314]; PSMD1 (BioGRID) [PMID 26344197]; PSMD4 (BioGRID) [PMID 26344197]; PTMS (IntAct) [PMID 20195357]; R3HDM1 (IntAct) [PMID 20195357]; RBM48 (IntAct/BioGRID/HPRD) [PMID 16169070]; RCHY1 (BioGRID) [PMID 34091597]; RET (BioGRID) [PMID 33961781]; RGS3 (IntAct/BioGRID) [PMID 28514442, 33961781]; RICTOR (IntAct) [PMID 17461779]; RIF1 (IntAct) [PMID 16169070]; RLF (IntAct) [PMID 20195357]; RNF31 (BioGRID) [PMID 27545878]; RNF4 (BioGRID) [PMID 29180619]; RPAP3 (BioGRID) [PMID 35831314]; RPL31 (BioGRID) [PMID 34079125]; RPL37 (IntAct) [PMID 20195357]; RPS9 (IntAct) [PMID 17461779]; SCAND1 (IntAct/BioGRID/HPRD) [PMID 16189514, 26186194, 28514442, 32296183, 33961781]; SEC62 (IntAct/BioGRID) [PMID 20195357]; SELENBP1 (BioGRID) [PMID 33961781]; SETDB1 (IntAct/BioGRID/HPRD) [PMID 16169070]; SFSWAP (BioGRID) [PMID 33961781].
ZNF24 interacts with SLC4A1AP (IntAct/BioGRID) [PMID 20195357, 35831314]; SMARCAD1 (BioGRID) [PMID 21549307]; SMG7 (BioGRID) [PMID 29395067]; SOX2 (BioGRID) [PMID 21532573]; SPAG9 (BioGRID) [PMID 35831314]; STAU1 (BioGRID) [PMID 36232890]; TBX5 (BioGRID) [PMID 35182466]; TCAF1 (IntAct/BioGRID) [PMID 25416956]; TNRC6A (BioGRID) [PMID 28813667]; TP53 (IntAct/BioGRID/HPRD) [PMID 16169070]; TRIM25 (IntAct/BioGRID) [PMID 20211142]; TRIM41 (BioGRID) [PMID 21516116]; TUBA3C (IntAct/BioGRID) [PMID 28514442, 33961781]; TUBA3D (IntAct) [PMID 28514442]; TULP3 (BioGRID) [PMID 33187986]; UBE2I (BioGRID) [PMID 15561718, 32296183]; UBE2O (BioGRID) [PMID 34921745, 36273042]; UBXN4 (IntAct) [PMID 20195357]; UNC119 (IntAct/BioGRID/HPRD) [PMID 16169070]; USP11 (IntAct/BioGRID) [PMID 19615732]; UTP14A (IntAct/BioGRID/HPRD) [PMID 16169070]; YJU2B (IntAct/BioGRID/HPRD) [PMID 16189514, 31515488, 32296183]; YLPM1 (BioGRID) [PMID 33961781]; YY1 (BioGRID) [PMID 22939629]; ZBTB16 (IntAct/BioGRID/HPRD) [PMID 16169070].
ZNF24 interacts with ZC3H4 (BioGRID) [PMID 33961781]; ZGPAT (IntAct/BioGRID) [PMID 32296183]; ZKSCAN1 (IntAct/BioGRID) [PMID 28514442, 33961781]; ZKSCAN3 (IntAct/BioGRID) [PMID 28514442, 33961781]; ZKSCAN4 (IntAct/BioGRID) [PMID 28514442, 31515488, 32296183, 33961781]; ZKSCAN8 (BioGRID) [PMID 10567577, 33961781]; ZMYM2 (BioGRID) [PMID 32891193]; ZNF165 (IntAct/BioGRID) [PMID 10567577, 32296183]; ZNF174 (IntAct/BioGRID/HPRD) [PMID 10567577, 28514442, 32296183, 33961781]; ZNF18 (IntAct/BioGRID) [PMID 28514442, 33961781]; ZNF213 (BioGRID) [PMID 33961781]; ZNF215 (BioGRID) [PMID 33961781]; ZNF232 (IntAct/BioGRID) [PMID 28514442, 32296183, 33961781]; ZNF263 (IntAct/BioGRID) [PMID 28514442, 33961781]; ZNF287 (BioGRID) [PMID 33961781]; ZNF330 (BioGRID) [PMID 34079125]; ZNF396 (IntAct/BioGRID) [PMID 25416956, 26186194, 28514442, 32296183, 33961781]; ZNF397 (IntAct/BioGRID) [PMID 26186194, 28514442, 33961781]; ZNF410 (IntAct/BioGRID) [PMID 32296183]; ZNF444 (IntAct/BioGRID) [PMID 26186194, 28514442, 32296183, 33961781]; ZNF446 (IntAct/BioGRID/HPRD) [PMID 16189514, 20211142, 25416956, 26186194, 28514442, 31515488 and 2 more]; ZNF483 (IntAct/BioGRID) [PMID 25416956, 28514442, 33961781]; ZNF620 (IntAct/BioGRID) [PMID 32296183]; ZNF638 (IntAct) [PMID 20195357]; ZNHIT3 (IntAct/BioGRID) [PMID 20211142].
ZNF24 interacts with ZRANB1 (BioGRID) [PMID 35944360]; ZSCAN1 (IntAct/BioGRID) [PMID 26186194, 28514442, 33961781]; ZSCAN12 (IntAct/BioGRID) [PMID 32296183]; ZSCAN16 (IntAct/BioGRID) [PMID 32296183]; ZSCAN18 (BioGRID) [PMID 33961781]; ZSCAN20 (IntAct/BioGRID) [PMID 26186194, 28514442, 33961781]; ZSCAN21 (IntAct/BioGRID) [PMID 25416956, 32296183, 33961781]; ZSCAN22 (IntAct/BioGRID) [PMID 32296183]; ZSCAN23 (IntAct/BioGRID) [PMID 32296183, 33961781]; ZSCAN32 (IntAct/BioGRID/HPRD) [PMID 16189514, 19060904, 25416956, 26186194, 28514442, 32296183 and 1 more]; ZSCAN9 (BioGRID) [PMID 26186194, 33961781].